Organism: Mus musculus
Source: CellMarker 2.0
Tissue: Lung
Condition: normal

Marker genes (126):
- Gps1 (G protein pathway suppressor 1): single-cell sequencing (PMID 26600239)
- Knstrn (kinetochore-localized astrin/SPAG5 binding): single-cell sequencing (PMID 26600239)
- Exosc8 (exosome component 8): single-cell sequencing (PMID 26600239)
- Tnc (tenascin C): experiment (PMID 35167499); single-cell sequencing (PMID 26600239)
- Tuba1b (tubulin, alpha 1B): single-cell sequencing (PMID 26600239)
- Scnm1 (sodium channel modifier 1): single-cell sequencing (PMID 26600239)
- Taf12 (TATA-box binding protein associated factor 12): single-cell sequencing (PMID 26600239)
- Stmn1 (stathmin 1): single-cell sequencing (PMID 26600239)
- Mrto4 (mRNA turnover 4, ribosome maturation factor): single-cell sequencing (PMID 26600239)
- Armcx3 (armadillo repeat containing, X-linked 3): single-cell sequencing (PMID 26600239)
- Gnpat (glyceronephosphate O-acyltransferase): single-cell sequencing (PMID 26600239)
- Hmgb2 (high mobility group box 2): single-cell sequencing (PMID 26600239)
- Igfbp3 (insulin-like growth factor binding protein 3): experiment (PMID 33599610)
- Psmd6 (proteasome (prosome, macropain) 26S subunit, non-ATPase, 6): single-cell sequencing (PMID 26600239)
- Rfc4 (replication factor C (activator 1) 4): single-cell sequencing (PMID 26600239)
- Pmf1 (polyamine-modulated factor 1): single-cell sequencing (PMID 26600239)
- H2az1 (H2A.Z variant histone 1): reported as H2afz; single-cell sequencing (PMID 26600239)
- Bmp5 (bone morphogenetic protein 5): single-cell sequencing (PMID 26600239)
- Dhx9 (DExH-box helicase 9): single-cell sequencing (PMID 26600239)
- Mrpl27 (mitochondrial ribosomal protein L27): single-cell sequencing (PMID 26600239)
- Cks2 (CDC28 protein kinase regulatory subunit 2): single-cell sequencing (PMID 26600239)
- Mfap2 (microfibrillar-associated protein 2): single-cell sequencing (PMID 26600239)
- Tbx3 (T-box 3): single-cell sequencing (PMID 26600239)
- Mis18bp1 (MIS18 binding protein 1): single-cell sequencing (PMID 26600239)
- Ddah2 (DDAH family member 2, ADMA independent): single-cell sequencing (PMID 26600239)
- Enc1 (ectodermal-neural cortex 1): single-cell sequencing (PMID 26600239)
- Timp1 (tissue inhibitor of metalloproteinase 1): experiment (PMID 35167499)
- Ptch1 (patched 1): single-cell sequencing (PMID 26600239)
- Atad2 (ATPase family, AAA domain containing 2): single-cell sequencing (PMID 26600239)
- Smc2 (structural maintenance of chromosomes 2): single-cell sequencing (PMID 26600239)
- Pimreg (PICALM interacting mitotic regulator): reported as Fam64a; single-cell sequencing (PMID 26600239)
- H2ax (H2A.X variant histone): reported as H2afx; single-cell sequencing (PMID 26600239)
- Ncapg (non-SMC condensin I complex, subunit G): single-cell sequencing (PMID 26600239)
- Rn7sk (RNA, 7SK, nuclear): single-cell sequencing (PMID 26600239)
- Cdca3 (cell division cycle associated 3): single-cell sequencing (PMID 26600239)
- Ube2c (ubiquitin-conjugating enzyme E2C): single-cell sequencing (PMID 26600239)
- Mki67 (antigen identified by monoclonal antibody Ki 67): single-cell sequencing (PMID 26600239)
- Cthrc4 : experiment (PMID 35167499)
- Col3a1 (collagen, type III, alpha 1): experiment (PMID 35167499)
- Evi5 (ecotropic viral integration site 5): single-cell sequencing (PMID 26600239)
- H2ac4 (H2A clustered histone 4): reported as Hist1h2ab; single-cell sequencing (PMID 26600239)
- Mrpl49 (mitochondrial ribosomal protein L49): single-cell sequencing (PMID 26600239)
- Cdc7 (cell division cycle 7): single-cell sequencing (PMID 26600239)
- Utp11 (UTP11 small subunit processome component): reported as Utp11l; single-cell sequencing (PMID 26600239)
- Smchd1 (SMC hinge domain containing 1): single-cell sequencing (PMID 26600239)
- Nexn (nexilin): single-cell sequencing (PMID 26600239)
- Tmed1 (transmembrane p24 trafficking protein 1): single-cell sequencing (PMID 26600239)
- Thy1 (thymus cell antigen 1, theta): reported as CD90; experiment (PMID 33290280)
- Rps4l (ribosomal protein S4-like): reported as Rps4y2; single-cell sequencing (PMID 26600239)
- Bub1 (BUB1, mitotic checkpoint serine/threonine kinase): single-cell sequencing (PMID 26600239)
- Epha3 (Eph receptor A3): single-cell sequencing (PMID 26600239)
- Tuba1a (tubulin, alpha 1A): single-cell sequencing (PMID 26600239)
- Capn6 (calpain 6): single-cell sequencing (PMID 26600239)
- Hnrnpa3 (heterogeneous nuclear ribonucleoprotein A3): single-cell sequencing (PMID 26600239)
- Dcn (decorin): experiment (PMID 35057792)
- Mcm4 (minichromosome maintenance complex component 4): single-cell sequencing (PMID 26600239)
- Rab34 (RAB34, member RAS oncogene family): single-cell sequencing (PMID 26600239)
- Fgf7 (fibroblast growth factor 7): single-cell sequencing (PMID 26600239)
- Sdc2 (syndecan 2): single-cell sequencing (PMID 26600239)
- Anp32e (acidic nuclear phosphoprotein 32 family member E): single-cell sequencing (PMID 26600239)
- Zranb1 (zinc finger, RAN-binding domain containing 1): single-cell sequencing (PMID 26600239)
- Rpa1 (replication protein A1): single-cell sequencing (PMID 26600239)
- Pclaf (PCNA clamp associated factor): reported as 2810417H13Rik; single-cell sequencing (PMID 26600239)
- Postn (periostin, osteoblast specific factor): experiment (PMID 35167499)
- Pbk (PDZ binding kinase): single-cell sequencing (PMID 26600239)
- Tacc3 (transforming, acidic coiled-coil containing protein 3): single-cell sequencing (PMID 26600239)
- Ccnb1 (cyclin B1): single-cell sequencing (PMID 26600239)
- Pdgfra (platelet derived growth factor receptor, alpha polypeptide): reported as CD140a; experiment (PMID 31233341, 33599610, 33692365); single-cell sequencing (PMID 26600239)
- Ccdc34 (coiled-coil domain containing 34): single-cell sequencing (PMID 26600239)
- Kif15 (kinesin family member 15): single-cell sequencing (PMID 26600239)
- Dmac1 (distal membrane arm assembly complex 1): reported as 3110001D03Rik; single-cell sequencing (PMID 26600239)
- Ptprc (protein tyrosine phosphatase receptor type C): experiment (PMID 33705684)
- Arln (allregulin): single-cell sequencing (PMID 26600239)
- Acap2 (ArfGAP with coiled-coil, ankyrin repeat and PH domains 2): single-cell sequencing (PMID 26600239)
- Tshz1 (teashirt zinc finger family member 1): single-cell sequencing (PMID 26600239)
- Ccna2 (cyclin A2): single-cell sequencing (PMID 26600239)
- Cenpf (centromere protein F): single-cell sequencing (PMID 26600239)
- Ska2 (spindle and kinetochore associated complex subunit 2): single-cell sequencing (PMID 26600239)
- Spi1 (Spi-1 proto-oncogene): experiment (PMID 33705684)
- Birc5 (baculoviral IAP repeat-containing 5): single-cell sequencing (PMID 26600239)
- Gstm5 (glutathione S-transferase, mu 5): single-cell sequencing (PMID 26600239)
- Mad2l1 (MAD2 mitotic arrest deficient-like 1): single-cell sequencing (PMID 26600239)
- Mdk (midkine): single-cell sequencing (PMID 26600239)
- Tbpl1 (TATA box binding protein-like 1): single-cell sequencing (PMID 26600239)
- Nrep (neuronal regeneration related protein): single-cell sequencing (PMID 26600239)
- Ccnb2 (cyclin B2): single-cell sequencing (PMID 26600239)
- Bud31 (BUD31 homolog): single-cell sequencing (PMID 26600239)
- Sin3a (SIN3 transcription regulator family member A): single-cell sequencing (PMID 26600239)
- Tk1 (thymidine kinase 1): single-cell sequencing (PMID 26600239)
- Iigp1 (interferon inducible GTPase 1): single-cell sequencing (PMID 26600239)
- Antkmt (adenine nucleotide translocase lysine methyltransferase): reported as Fam173a; single-cell sequencing (PMID 26600239)
- H2az2 (H2A.Z histone variant 2): reported as H2afv; single-cell sequencing (PMID 26600239)
- Tcf21 (transcription factor 21): experiment (PMID 33705684)
- Rrm2 (ribonucleotide reductase M2): single-cell sequencing (PMID 26600239)
- Prim1 (DNA primase, p49 subunit): single-cell sequencing (PMID 26600239)
- Uqcr10 (ubiquinol-cytochrome c reductase, complex III subunit X): single-cell sequencing (PMID 26600239)
- Shcbp1 (Shc SH2-domain binding protein 1): single-cell sequencing (PMID 26600239)
- Top2a (topoisomerase (DNA) II alpha): single-cell sequencing (PMID 26600239)
- Tcaf1 (TRPM8 channel-associated factor 1): reported as Fam115a; single-cell sequencing (PMID 26600239)
- Arl6ip6 (ADP-ribosylation factor-like 6 interacting protein 6): single-cell sequencing (PMID 26600239)
- Hmgb1 (high mobility group box 1): single-cell sequencing (PMID 26600239)
- Dpp4 (dipeptidylpeptidase 4): experiment (PMID 33290280)
- Nusap1 (nucleolar and spindle associated protein 1): single-cell sequencing (PMID 26600239)
- PDGFRα: experiment (PMID 33290280)
- Col1a1,: experiment (PMID 33705684)
- Htatsf1 (HIV TAT specific factor 1): single-cell sequencing (PMID 26600239)
- Cenpa (centromere protein A): single-cell sequencing (PMID 26600239)
- Slf1 (SMC5-SMC6 complex localization factor 1): reported as Ankrd32; single-cell sequencing (PMID 26600239)
- Col1a1 (collagen, type I, alpha 1): experiment (PMID 35167499)
- Fbln1 (fibulin 1): single-cell sequencing (PMID 26600239)
- Cep57 (centrosomal protein 57): single-cell sequencing (PMID 26600239)
- Fkbp7 (FK506 binding protein 7): single-cell sequencing (PMID 26600239)
- Dctpp1 (dCTP pyrophosphatase 1): single-cell sequencing (PMID 26600239)
- Kif20b (kinesin family member 20B): single-cell sequencing (PMID 26600239)
- Cnot6 (CCR4-NOT transcription complex, subunit 6): single-cell sequencing (PMID 26600239)
- Mrpl39 (mitochondrial ribosomal protein L39): single-cell sequencing (PMID 26600239)
- Csrp2 (cysteine and glycine-rich protein 2): single-cell sequencing (PMID 26600239)
- Mycbp (MYC binding protein): single-cell sequencing (PMID 26600239)
- Cenpe (centromere protein E): single-cell sequencing (PMID 26600239)
- Tubb5 (tubulin, beta 5 class I): single-cell sequencing (PMID 26600239)
- Rhno1 (RAD9-HUS1-RAD1 interacting nuclear orphan 1): single-cell sequencing (PMID 26600239)
- Tpx2 (TPX2, microtubule-associated): single-cell sequencing (PMID 26600239)
- Naa50 (N(alpha)-acetyltransferase 50, NatE catalytic subunit): single-cell sequencing (PMID 26600239)
- Ndufs5 (NADH:ubiquinone oxidoreductase core subunit S5): single-cell sequencing (PMID 26600239)
- Hoxb5 (homeobox B5): single-cell sequencing (PMID 26600239)
- Trp53bp1 (transformation related protein 53 binding protein 1): single-cell sequencing (PMID 26600239)

Cell type: Fibroblast, Lung
Cell Ontology: CL:0000057
Papers: SINCERA: A Pipeline for Single-Cell RNA-Seq Profiling Analysis. PLoS computational biology 2015 (PMID 26600239) | Postnatal Alveologenesis Depends on FOXF1 Signaling in c-KIT+ Endothelial Progenitor Cells. American journal of respiratory and critical care medicine 2019 (PMID 31233341) | Loss of Fas signaling in fibroblasts impairs homeostatic fibrosis resolution and promotes persistent pulmonary fibrosis. JCI insight 2020 (PMID 33290280) | Short-term exposure to intermittent hypoxia leads to changes in gene expression seen in chronic pulmonary disease. eLife 2021 (PMID 33599610) | Single cell transcriptomic analysis of murine lung development on hyperoxia-induced damage. Nature communications 2021 (PMID 33692365) | Generation of Pulmonary Endothelial Progenitor Cells for Cell-based Therapy Using Interspecies Mouse-Rat Chimeras. American journal of respiratory and critical care medicine 2021 (PMID 33705684) | Coal dust exposure triggers heterogeneity of transcriptional profiles in mouse pneumoconiosis and Vitamin D remedies. Particle and fibre toxicology 2022 (PMID 35057792) | Transcriptional analysis of lung fibroblasts identifies PIM1 signaling as a driver of aging-associated persistent fibrosis. JCI insight 2022 (PMID 35167499)
